Organism: Homo sapiens
Source: MSigDB 2026.2.Hs, GO biological process

Members (5):
HAVCR2 IL10 LILRA4 NLRC3 PTPRS

Gene list: GOBP_NEGATIVE_REGULATION_OF_INTERFERON_ALPHA_PRODUCTION
negative regulation of interferon-alpha production
Exact source: GO:0032687
